Echovirus E20 VP1
Homo sapiens, Enrichr library Virus-Host PPI P-HIPSTer 2020

Set type: human proteins that interact, or are predicted to interact, with a virus or viral protein
Resource: http://phipster.org/

Genes (54):
ARHGEF4 ATM BAG3 BRCA1 C2 C4BPB CD46 CD55 CD8A CFH CFHR1 CFHR2 CFHR3 CFHR4 CFHR5 CSMD1 CSMD2 CSMD3 CSNK2A1 CSNK2A2 ELAVL1 EP300 EZR FBLN7 FN1
GABBR1 GRB2 ICAM1 LILRB1 LILRB2 NME8 NOTCH1 NPM1 PFAS SELP SEZ6L2 SFN SRC SRPK2 STAT1 STAT3 SUSD4 SVEP1 TAPBP UBC UBD VARS1 VCAM1 YWHAB YWHAE
YWHAG YWHAH YWHAQ YWHAZ
